# proton-transporting ATP synthase complex assembly

Organism: Gallus gallus
Source: Gene Ontology annotations
Aspect: biological process
Evidence codes: IEA electronic annotation

The aggregation, arrangement and bonding together of a proton-transporting ATP synthase (also known as F-type ATPase), a two-sector ATPase found in the inner membrane of mitochondria and chloroplasts, and in bacterial plasma membranes.

Genes annotated directly (1):
- ATPAF2 (ATP synthase mitochondrial F1 complex assembly factor 2): involved in, IEA

Further genes annotated to more specific terms (5):
ATP5D, FMC1, TMEM70, TMEM242, ATPAF1

Identifier: GO:0043461
Synonyms: F-type ATPase complex assembly
Parent terms: is a proton-transporting two-sector ATPase complex assembly
Child terms with annotated genes: mitochondrial proton-transporting ATP synthase complex assembly (5)
